# FGR (FGR proto-oncogene, Src family tyrosine kinase)

Organism: Homo sapiens
Source: KEA3, Cheng.PPI library
Content: binding partners compiled by Cheng and colleagues

Interacting proteins (24):
- CSK (C-terminal Src kinase)
- ARRB1 (arrestin beta 1)
- STAT3 (signal transducer and activator of transcription 3)
- CD24 (CD24 molecule)
- SYK (spleen associated tyrosine kinase)
- WAS (WASP actin nucleation promoting factor)
- SLAMF1 (signaling lymphocytic activation molecule family member 1)
- DOK1 (docking protein 1)
- SRC (SRC proto-oncogene, non-receptor tyrosine kinase)
- CBL (Cbl proto-oncogene)
- IKBKG (inhibitor of nuclear factor kappa B kinase regulatory subunit gamma)
- HSP90AA1 (heat shock protein 90 alpha family class A member 1)
- PTK2 (protein tyrosine kinase 2)
- INPP5D (inositol polyphosphate-5-phosphatase D)
- CCR3 (C-C motif chemokine receptor 3)
- VDR (vitamin D receptor)
- ABI1 (abl interactor 1)
- NR1I2 (nuclear receptor subfamily 1 group I member 2)
- ERBB2 (erb-b2 receptor tyrosine kinase 2)
- YWHAQ (tyrosine 3-monooxygenase/tryptophan 5-monooxygenase activation protein theta)
- SNCA (synuclein alpha)
- DAB2 (DAB adaptor protein 2)
- HCLS1 (hematopoietic cell-specific Lyn substrate 1)
- PLAUR (plasminogen activator, urokinase receptor)
